Set: activation of phospholipase c activity
Species: Homo sapiens
Database: Harmonizome dataset GO Biological Process Annotations 2015
Description: The initiation of the activity of the inactive enzyme phospolipase C as the result of a series of molecular signals generated as a consequence of a G-protein coupled receptor binding to its physiological ligand. (Gene Ontology, GO_0007202)
Link: http://amigo.geneontology.org/amigo/term/GO:0007202
Set type: biological process

Genes (56):
- PRKACA (protein kinase cAMP-activated catalytic subunit alpha)
- PDE1A (phosphodiesterase 1A)
- C5AR1 (complement C5a receptor 1)
- GNAQ (G protein subunit alpha q)
- ADCY9 (adenylate cyclase 9)
- GPR55 (G protein-coupled receptor 55)
- PRKCD (protein kinase C delta)
- PDE1B (phosphodiesterase 1B)
- ADCY4 (adenylate cyclase 4)
- CAMK4 (calcium/calmodulin dependent protein kinase IV)
- S1PR4 (sphingosine-1-phosphate receptor 4)
- NGF (nerve growth factor)
- PLCB2 (phospholipase C beta 2)
- PRKAR1A (protein kinase cAMP-dependent type I regulatory subunit alpha)
- ADRA1A (adrenoceptor alpha 1A)
- ADCY3 (adenylate cyclase 3)
- ITPR3 (inositol 1,4,5-trisphosphate receptor type 3)
- SELE (selectin E)
- ADCY2 (adenylate cyclase 2)
- ADCYAP1R1 (ADCYAP receptor type I)
- ADCY6 (adenylate cyclase 6)
- GRK2 (G protein-coupled receptor kinase 2)
- ITK (IL2 inducible T cell kinase)
- AVPR1A (arginine vasopressin receptor 1A)
- ITPR1 (inositol 1,4,5-trisphosphate receptor type 1)
- PDE1C (phosphodiesterase 1C)
- AGT (angiotensinogen)
- GNA15 (G protein subunit alpha 15)
- ADCY8 (adenylate cyclase 8)
- AVPR1B (arginine vasopressin receptor 1B)
- LPAR1 (lysophosphatidic acid receptor 1)
- PRKCA (protein kinase C alpha)
- PRKACG (protein kinase cAMP-activated catalytic subunit gamma)
- ANG (angiogenin)
- EDNRA (endothelin receptor type A)
- HTR2A (5-hydroxytryptamine receptor 2A)
- PRKAR2A (protein kinase cAMP-dependent type II regulatory subunit alpha)
- LPAR2 (lysophosphatidic acid receptor 2)
- RASGRP4 (RAS guanyl releasing protein 4)
- HTR2B (5-hydroxytryptamine receptor 2B)
- NTRK1 (neurotrophic receptor tyrosine kinase 1)
- MS4A2 (membrane spanning 4-domains A2)
- PRKCG (protein kinase C gamma)
- ADCY1 (adenylate cyclase 1)
- EGFR (epidermal growth factor receptor)
- PRKCE (protein kinase C epsilon)
- ITPR2 (inositol 1,4,5-trisphosphate receptor type 2)
- PRKAR2B (protein kinase cAMP-dependent type II regulatory subunit beta)
- PLCG1 (phospholipase C gamma 1)
- TXK (TXK tyrosine kinase)
- PRKAR1B (protein kinase cAMP-dependent type I regulatory subunit beta)
- CREB1 (cAMP responsive element binding protein 1)
- ADCY7 (adenylate cyclase 7)
- NMUR1 (neuromedin U receptor 1)
- PRKACB (protein kinase cAMP-activated catalytic subunit beta)
- ADCY5 (adenylate cyclase 5)
